# UBA1

Organism: Homo sapiens
Source: miEAA, NPInter mature

microRNAs (40):
hsa-miR-1258 hsa-miR-1291 hsa-miR-182-3p hsa-miR-1914-3p hsa-miR-21-3p hsa-miR-27b-3p hsa-miR-29b-2-5p hsa-miR-30c-1-3p hsa-miR-31-3p hsa-miR-3147 hsa-miR-3159 hsa-miR-3162-5p hsa-miR-3179 hsa-miR-3190-5p hsa-miR-3202 hsa-miR-324-3p hsa-miR-331-3p hsa-miR-34a-3p hsa-miR-34b-3p hsa-miR-34c-3p hsa-miR-363-3p hsa-miR-4252 hsa-miR-4259 hsa-miR-4278 hsa-miR-4292
hsa-miR-4320 hsa-miR-449a hsa-miR-449b-3p hsa-miR-449c-3p hsa-miR-541-3p hsa-miR-607 hsa-miR-608 hsa-miR-615-3p hsa-miR-624-3p hsa-miR-651-5p hsa-miR-657 hsa-miR-744-3p hsa-miR-762 hsa-miR-877-3p hsa-miR-98-5p
